Organism: Homo sapiens
Source: ChEA3, GTEx co-expression library
Content: the 300 genes whose expression follows the factor's most closely across GTEx samples

Co-expressed genes (300):
YBX2, CATSPERG, C1orf167, PFN4, TCAM1P, DYDC1, ADAD2, DNAAF8, RBMXL2, LINC02901, STKLD1, CCDC42, RNF113B, AURKC, DRC10, C16orf90, PCSK4, C16orf95, C9orf43, MARCHF11, KRABD1, RPL10L, SPATA8, ZMYND10, CCDC87,
SPINK2, CCDC158, PCYT2, C1orf94, LEF1-AS1, C1orf56, PRPS1L1, CETN1, CHCT1, TBL2, MOV10L1, ACR, IZUMO4, SLCO6A1, SEPTIN12, CFAP184, SYCE3, FKBP6, FAM186B, SRRM2-AS1, PPP1R2B, LRWD1, ADAM2, DSCR8, PHF7,
COX6B2, SPATA33, EXD1, FAM225A, TMEM225B, PPP3R2, ABHD1, ROPN1, IL13, HDGFL1, SHCBP1L, MYADML, ACRBP, CATSPERD, LINC01191, SLC9B1, USP29, RBAKDN, LRRC36, NUTM1, MARCHF10, MAEL, ZPBP, RUVBL2, LINC00661,
CCDC38, HSF2BP, CFAP53, TULP2, COX8C, SYNGR4, DRC5, RIBC2, RSPH6A, NUP210L, PABPC3, TPD52L3, BOLL, TCP10L, PPM1G, CALR3, IHO1, ADAM32, AGBL5, PRKACG, MCHR2-AS1, CIMIP2A, DUSP15, ODF2, TUBA3C,
WDR87, LDHC, TSACC, REC114, DMRTB1, DPY19L2P2, STPG3, C16orf96, ZNF541, CCDC27, RNF32, SLC6A16, FAM228A, CAPN11, FAM170A, RPL39L, TEKT3, BOD1L2, ZPBP2, CATSPERZ, CCDC116, CT62, TEX38, LINC00837, TMPRSS12,
ROPN1L, CCT6B, CCDC157, DNAJC5G, TTC29, PDHA2, SPATA22, FNDC11, GGN, GLB1L, KRT18P55, GTSF1, TBATA, GK2, HORMAD2, DYNLRB2, SMG7-AS1, SAYSD1, GOLGA2P9, SPACA1, PIH1D2, SPATA4, LINC00567, CATSPER4, TTC21A,
KCTD19, EID3, KLHL10, EFCAB6, ODAD4, BTG4, DEUP1, FBXO24, CCDC136, TBC1D21, LYZL2, ROPN1B, GJA8, MORC2-AS1, COX7B2, KDM4D, TCP11, UBL4B, SOX30, ADAD1, LINC01206, MGAT4D, ADAM18, FAM221B, EFCAB5,
PROCA1, HSF5, TTLL13, RGSL1, CMTM2, CATSPERE, GPX4, DDI1, SPACA4, UBE2L5, MROH2B, LCA5L, TMEM270, SPATA16, POM121L12, ADAM30, SUN5, FTMT, ERICH6, ALKBH7, CCDC182, CATSPERT, AXDND1, CPA5, FBXW5,
LYZL1, ANKRD7, SPATA31G1, BRDT, ZNRF4, CCDC89, ZFAND4, SPACA3, LRRIQ3, SPATA17, BRWD1-AS2, DRC7, FAR2P1, PRR30, CNBD2, WDR62, SPDYA, OR2H1, BIRC8, ACRV1, CIMIP4, LYZL4, ERICH2, LRRC27, TMEM239,
FAM225B, BPIFA3, GOLGA6L7, ERVW-1, MIR663AHG, PAPOLB, GARIN5B, CFAP97D1, TEX30, TKTL2, TCP10L3, KIF9, ZC3H11D, TMEM210, GGA1, DDX4, TSGA13, SPATA31F1, ADAM29, LINC02583, RNF148, LINC01016, CCER1, LINC01606, TEX51,
SPMAP2, CPEB2-DT, TSBP1, FAM217A, GPR137, SPATA31D1, IRGC, CFAP206, GARIN1B, CCDC83, SPATA46, ZC2HC1C, C20orf141, ACTL7A, TDRD10, SPATS1, TBC1D28, TMEM202, LRIT1, LINC01304, LINC00930, REXO5, TMCO2, INSL6, H1-7,
TTLL6, IZUMO2, MISFA, ATP8B5P, SSMEM1, MYCBPAP, NT5C1B, GTSF1L, DRICH1, RNF151, LIAT1, POM121L2, C22orf23, LINC01210, CSMD2-AS1, SPACA7, C11orf65, CDIPTOSP, MRGBP, OAZ3, IFT122, PAOX, TTLL10, RFPL3S, LINC00301

Transcription factor: FOXN4 (forkhead box N4)
